# neurotransmitter secretion involved in regulation of skeletal muscle contraction (GO:0014860)

Organism: Rattus norvegicus
Source: miEAA, GO Annotations indirect mature

microRNAs (1):
- rno-miR-290
